GO0010544 negative regulation of platelet activation
Homo sapiens, miEAA, miRWalk GO mature

microRNAs (16):
hsa-miR-30e-3p hsa-miR-146b-3p hsa-miR-215-5p hsa-let-7b-5p hsa-miR-30a-5p hsa-miR-1-3p hsa-let-7a-5p hsa-miR-34a-5p hsa-miR-26b-5p hsa-miR-192-5p hsa-miR-9-5p hsa-miR-335-5p hsa-miR-140-5p hsa-miR-16-5p hsa-miR-155-5p hsa-let-7d-5p
